# SD 2590 hydrochloride

Organism: Homo sapiens
Source: Probes & Drugs

Targets (5):
- MMP14 (matrix metallopeptidase 14): biochemical pActivity 7.87
- MMP3 (matrix metallopeptidase 3): biochemical pActivity 7.54
- MMP7 (matrix metallopeptidase 7): biochemical pActivity 5.16
- MMP8 (matrix metallopeptidase 8): biochemical pActivity 8.77
- MMP9 (matrix metallopeptidase 9): biochemical pActivity 9.72
